Organism: Danio rerio
Source: FishEnrichr library GO Biological Process GeneRIF
Set type: genes linked to the term through PubMed papers that mention both

Genes (12):
- adgrg6 (adhesion G protein-coupled receptor G6)
- bmp7a (bone morphogenetic protein 7a)
- fgf10b (fibroblast growth factor 10b)
- fgf3 (fibroblast growth factor 3)
- gsc (goosecoid)
- myh10 (myosin, heavy chain 10, non-muscle)
- pcsk7 (proprotein convertase subtilisin/kexin type 7)
- plk4 (polo-like kinase 4 (Drosophila))
- sox2 (SRY-box transcription factor 2)
- sox3 (SRY-box transcription factor 3)
- tfap2a (transcription factor AP-2 alpha)
- tgfb1a (transforming growth factor, beta 1a)

Set: otic vesicle morphogenesis (GO:0071600)
